CIMIP2B (Homo sapiens): relations recorded in curated interaction databases

CIMIP2B interacts with ABI2 (IntAct/BioGRID) [PMID 32296183]; AGO2 (BioGRID) [PMID 29955039]; ATPAF2 (IntAct/BioGRID) [PMID 32296183]; CCDC24 (IntAct/BioGRID) [PMID 32296183]; CLIC3 (IntAct/BioGRID) [PMID 32296183]; GPANK1 (IntAct/BioGRID) [PMID 32296183]; GPHB5 (IntAct/BioGRID) [PMID 32296183]; KRTAP6-2 (IntAct/BioGRID) [PMID 32296183]; LACRT (BioGRID) [PMID 33961781]; LCK (IntAct/BioGRID) [PMID 32296183]; LENG8 (IntAct/BioGRID) [PMID 32296183]; MAGEB4 (IntAct/BioGRID) [PMID 32296183]; MGAT5B (BioGRID) [PMID 32296183]; MORN3 (IntAct/BioGRID) [PMID 32296183]; MYOZ3 (IntAct/BioGRID) [PMID 32296183]; PIK3R3 (IntAct/BioGRID) [PMID 32296183]; POU2AF1 (IntAct/BioGRID) [PMID 32296183]; QRICH1 (IntAct/BioGRID) [PMID 32296183]; RBPMS (IntAct/BioGRID) [PMID 32296183]; RFC5 (IntAct/BioGRID) [PMID 32296183]; TENT5B (IntAct/BioGRID) [PMID 32296183]; TFAP2D (IntAct/BioGRID) [PMID 32296183]; TLX3 (IntAct/BioGRID) [PMID 32296183]; TOLLIP (IntAct/BioGRID) [PMID 32296183].